Organism: Homo sapiens
Source: Enrichr library Rummagene signatures
Set type: gene sets mined from supplementary tables of open-access papers
Resource: https://rummagene.com/

Labelled up (475):
AASS, ABCA6, ABCA8, ABLIM1, ACACB, ACAP1, ACTA2, ACVRL1, ADAM28, ADARB1, ADD3, ADGRF5, ADH1A, ADH1B, ADH1C, AIF1, ALDH1A1, ANGPT2, ANK2, AOAH, AOC3, APLNR, APOBEC3B, APOBEC3D, APOBEC3F,
APOBEC3G, APOBEC3H, AQP1, ARHGAP15, ARHGAP25, ARHGAP4, ARHGAP45, ARID5A, ARL4C, ATP2A3, BAALC, BANK1, BBOX1, BCL11A, BCL11B, BIN1, BIN2, BIRC3, BTK, C1R, C1S, C3, C7, CASP1, CAV1,
CCDC69, CCDC88A, CCL19, CCL2, CCL21, CCL5, CCR2, CCR6, CCR7, CD180, CD19, CD1D, CD2, CD22, CD244, CD247, CD27, CD302, CD37, CD38, CD3D, CD3G, CD4, CD40, CD40LG,
CD48, CD52, CD6, CD69, CD7, CD72, CD74, CD79A, CD79B, CD8A, CD96, CDKN1C, CDO1, CELF2, CES1, CES1P1, CFH, CFI, CH25H, CHI3L1, CHL1, CHRDL1, CHRNB2, CIITA, CKAP2,
CLDN5, CLEC10A, CLEC3B, CLEC4A, CLU, CMA1, CNN1, COL14A1, COL17A1, COL18A1, CORO1A, COTL1, CPE, CPVL, CR2, CRY2, CRYAB, CSF2RA, CSGALNACT1, CSN3, CTSC, CTSG, CTSW, CXCL1, CXCL12,
CXCL13, CXCL2, CXCL3, CXCR5, CYLD, CYP1B1, CYRIA, CYTIP, CYTL1, DCN, DDX28, DEF6, DEPP1, DES, DLK1, DLK2, DMD, DOC2B, DOCK10, DOCK2, DOK2, DPP4, DPT, DST, DTNB,
EDN3, EFEMP1, ELMO1, EMCN, EMILIN1, ENPP2, EPHA4, EVI2B, EZH1, F10, F13A1, FABP4, FAM107A, FBLN5, FCER1A, FCMR, FCRL2, FHL1, FLI1, FLRT2, FLT3LG, FMNL1, FMO2, FNDC4, FOLR2,
FOLR3, FOXN3, FRZB, FXYD1, FYB1, FYN, FZD7, GEM, GGT5, GIMAP4, GIMAP5, GIMAP6, GIT2, GJA4, GLIPR1, GMFG, GMIP, GNG11, GPR171, GPR18, GPR183, GZMA, GZMB, GZMH, GZMK,
GZMM, HBB, HBD, HGF, HHEX, HIVEP2, HLA-DOB, HLA-DQB1, HLA-DQB2, HLA-DRA, HLA-DRB1, HLA-DRB3, HLA-DRB4, HLA-DRB5, HOXA5, HOXA7, HOXA9, HSPB2, ICAM2, ICOS, ID1, ID3, ID4, IGF1, IL18R1,
IL1R1, IL1R2, IL21R, IL27RA, IL2RG, IL33, IL6, IL6R, IL7, IL7R, IRAG2, IRF8, ISG20, ITGA4, ITGA7, ITGAL, ITGB7, ITIH5, ITK, ITM2A, ITM2C, JCHAIN, KANK3, KCND3, KCTD12,
KCTD7, KIT, KLK7, KLRB1, KLRC4-KLRK1, KLRK1, KRI1, KRT14, KRT5, LAMA2, LAMA4, LAMC3, LAMP3, LCK, LCP2, LDHB, LEF1, LEPR, LGALS2, LGALSL, LHFPL6, LILRA1, LILRA2, LILRA3, LILRA4,
LILRA6, LILRB1, LILRB2, LILRB5, LIME1, LMOD1, LPCAT4, LPL, LRCH4, LRRN3, LST1, LTB, LY75, LY75-CD302, LY9, LY96, LYL1, LYN, LYVE1, LYZ, LZTS1, MALL, MAP4K1, MAP7D3, MAPRE2,
MAST3, MATK, MATN2, MBP, MEF2C, MEOX1, MEOX2, MET, MFAP4, MGAT3, MME, MNDA, MRC1, MS4A1, MS4A6A, MS4A6E, MTRF1, MYH11, MYLK, MZB1, NAP1L2, NCF4, NCOR2, NCR3, NFAT5,
NKG7, NLRP1, NLRP3, NPR1, NPR2, NR3C2, NRIP2, NRXN1, NRXN2, NSG1, NT5E, NTRK2, ODAM, OXTR, P2RX5, P2RY14, P3H2, PACRG, PALMD, PAX5, PCSK5, PDE2A, PDGFD, PDGFRA, PECAM1,
PELI2, PIK3CD, PIK3R1, PLA2G2A, PLAC8, PLCB2, PLCL2, PLEKHO1, PLPP3, PLTP, PNOC, POU2AF1, POU6F1, PPP1R16B, PPP2R1B, PPP3CC, PRF1, PRKCB, PRKCQ, PROS1, PTGDS, PTGER4, PTN, PTPN22, PTPRC,
PTPRCAP, PVRIG, PYHIN1, RAC2, RASA4, RASA4B, RASGRP2, RASGRP3, RBMS1, RELN, RGS5, RIPOR2, RNASE6, RNF125, ROBO3, RSU1, RUBCNL, RUNX1T1, RUNX3, S100B, SATB1, SBNO1, SEL1L3, SELE, SELENOP,
SELL, SERPING1, SFRP1, SH2D1A, SIGLEC1, SIGLEC24P, SIGLECL1, SIT1, SKAP2, SLA, SLC12A4, SLC16A7, SLC6A14, SLCO3A1, SLIT3, SNCAIP, SNX1, SORBS1, SOSTDC1, SP110, SP140, SP140L, SPARCL1, SPIB, SPINK5,
SPRY2, SRGN, SRPX, ST3GAL2, ST6GAL1, STAG3, STAP1, STK10, SVEP1, SYNE1, SYNE3, SYNM, TCF4, TCL1A, TEP1, TESC, TESPA1, TF, TFPI, TGFBR3, THBD, THEMIS2, TIE1, TLE4, TMOD1,
TNFAIP8, TNFRSF17, TNFRSF1B, TNFRSF25, TNXA, TNXB, TP63, TRAF3IP3, TRAT1, TSPAN7, TXNIP, VAMP1, VAMP5, VASH1, VCAM1, VEGFD, VILL, VPREB3, WIF1, WIPF1, XCL1, XCL2, ZAP70, ZBP1, ZEB1

Gene list: PMC6145927-41467 2018 5729 MOESM6 ESM.xlsx-Breast Phenotype Genesets-SMID BREAST CANCER NORMAL LIKE UP
Study: PMC6145927
